Organism: Homo sapiens
Source: DGIdb

Targets (5):
- CYP2E1 (cytochrome P450 family 2 subfamily E member 1): NCI
- CCKBR (cholecystokinin B receptor): NCI
- XDH (xanthine dehydrogenase): NCI
- NOS1 (nitric oxide synthase 1): NCI
- NOS2 (nitric oxide synthase 2): NCI

Compound: BENZODIAZEPINE
